Gene list: PE(18:3(9Z,12Z,15Z)/20:3(8Z,11Z,14Z))
Species: Homo sapiens
Database: Harmonizome dataset HMDB Metabolites of Enzymes
Link: http://www.hmdb.ca/metabolites/HMDB09167
Set type: metabolite
Association: protein-metabolite associations by manual literature curation
Measurement: association by literature curation

Genes (42):
- ABHD4 (abhydrolase domain containing 4, N-acyl phospholipase B)
- ATP10A (ATPase phospholipid transporting 10A (putative))
- ATP10B (ATPase phospholipid transporting 10B (putative))
- ATP10D (ATPase phospholipid transporting 10D (putative))
- ATP11A (ATPase phospholipid transporting 11A)
- ATP11B (ATPase phospholipid transporting 11B (putative))
- ATP11C (ATPase phospholipid transporting 11C (ATP11C blood group))
- ATP8A1 (ATPase phospholipid transporting 8A1)
- ATP8A2 (ATPase phospholipid transporting 8A2)
- ATP8B1 (ATPase phospholipid transporting 8B1)
- ATP8B2 (ATPase phospholipid transporting 8B2)
- ATP8B3 (ATPase phospholipid transporting 8B3)
- ATP8B4 (ATPase phospholipid transporting 8B4 (putative))
- ATP9A (ATPase phospholipid transporting 9A)
- CEPT1 (choline/ethanolamine phosphotransferase 1)
- NAPEPLD (N-acyl phosphatidylethanolamine phospholipase D)
- PEBP1 (phosphatidylethanolamine binding protein 1)
- PEBP4 (phosphatidylethanolamine binding protein 4)
- PEMT (phosphatidylethanolamine N-methyltransferase)
- PISD (phosphatidylserine decarboxylase)
- PLA2G10 (phospholipase A2 group X)
- PLA2G12B (phospholipase A2 group XIIB)
- PLA2G1B (phospholipase A2 group IB)
- PLA2G2D (phospholipase A2 group IID)
- PLA2G2E (phospholipase A2 group IIE)
- PLA2G2F (phospholipase A2 group IIF)
- PLA2G3 (phospholipase A2 group III)
- PLA2G4A (phospholipase A2 group IVA)
- PLA2G4B (phospholipase A2 group IVB)
- PLA2G5 (phospholipase A2 group V)
- PLA2G6 (phospholipase A2 group VI)
- PLD1 (phospholipase D1)
- PLD2 (phospholipase D2)
- PLD3 (phospholipase D family member 3)
- PLD4 (phospholipase D family member 4)
- PLSCR1 (phospholipid scramblase 1)
- PLSCR2 (phospholipid scramblase 2)
- PLSCR3 (phospholipid scramblase 3)
- PLSCR4 (phospholipid scramblase 4)
- PLSCR5 (phospholipid scramblase family member 5)
- PLTP (phospholipid transfer protein)
- SELENOI (selenoprotein I)
